PD230273
Homo sapiens, Probes & Drugs

Targets (7):
- ALDH1A1 (aldehyde dehydrogenase 1 family member A1): biochemical pActivity 4.35
- CYP1A2 (cytochrome P450 family 1 subfamily A member 2): biochemical pActivity 5.7
- CYP2C19 (cytochrome P450 family 2 subfamily C member 19): biochemical pActivity 6.6
- FFP: biochemical pActivity 4.1
- GAA (alpha glucosidase): biochemical pActivity 4.75
- RAB9A (RAB9A, member RAS oncogene family): biochemical pActivity 5.55
- SMN1 (survival of motor neuron 1, telomeric): biochemical pActivity 4.45
